ZFP82 (ZFP82 zinc finger protein)
Homo sapiens, ChEA3 tissue library, hematopoietic

Content: genes co-expressed with the factor in samples of this tissue

Co-expressed genes (300):
RP11-332G1.1, RNF212B, ZNF514, HNRNPA1P25, CARF, HMGB1P35, RPL23AP1, AC017083.2, MINDY2, FAR2P1, RP11-2C24.5, CASK, GNMT, SETP11, ATP6V1C1, RP11-453E17.4, RP11-632K20.2, GUSBP9, RP11-204M4.2, FMO4, GSTA7P, RHNO1, CCNB3, RP11-69M1.3, SCAND3P1,
RP11-262H14.11, UBE2Q2P4Y, UBE2Q2P5Y, MGST3, RP11-643G16.4, PHF3, CPO, NKRF, KLKB1, BANF2, ATP10D, EID2B, RP11-1396O13.13, TAF11, KIF28P, FAM9C, GNPAT, SLC38A6, RP11-481A20.10, AC073264.6, CCDC171, H3P12, RLN1, OR4F14P, PIAS1,
TCF23, HAP1, HES2, ZNF843, HOMEZ, PRAMEF31P, SCAI, CHST6, ADAM30, CTD-2521M24.4, CDKAL1, SSTR2, GJC1, NXPE3, UTP20, INSYN1, MS4A5, HRH4, GGT6, PAIP2B, API5P2, TSPAN10, SLC35A3, VCF2, AC012513.4,
PDE4C, AC010886.2, PGBD5, PARP4P3, HEATR6, CSTL1, ZFP14, C20orf96, RRN3P1, MYH7B, RP11-2I17.1, MISO1, CA5A, RPL31P11, RP11-231P20.2, KRTAP26-1, SNRPGP14, PIGR, FITM2, RPL17P12, HAMP, TIPE3, DRAXIN, ABHD13, GLB1L3,
SLC22A11, SLC28A2, ZNF556, AC008914.1, DNAJC7, BNIP3P28, RP11-169L17.3, KIR3DX1, BMPR1A, CHDH, AC016712.1, RP11-307A17.2, SNX18P3, ZNF713, CLEC19A, BSND, PLA2G4C, CEP126, EML1, FRMPD3, CFAP74, AC137527.2, RP11-153F5.2, AGPAT5P1, AC073065.3,
ZNF567, AC007557.5, CA6, ADAM29, AC006335.10, AL365202.1, ISLR2, CTB-147N14.7, RP11-529J17.5, AC063956.1, AC063956.2, RP11-17E15.1, FXYD6P3, IGHVII-62-1, RP11-627K11.5, AC005042.1, AC006499.9, AC007322.5, AC008622.1, AC008641.1, AC011380.1, AC012363.1, AC016734.1, AC018902.1, AC022210.1,
AC026449.1, AC055866.1, AC069499.1, AC073130.2, AC091304.1, AC098784.1, AC104581.1, AC105009.1, AC126407.1, AL049872.1, AL138751.1, AL158839.1, AL356135.1, AP001888.1, CR759815.1, CR847794.1, CT476828.15, CT476828.7, CT476828.8, CTD-2031P19.4, GU182354.5, GU182358.3, HCG19P, IGHD1-1, IGHD1-14,
IGHD1-20, IGHD1-26, IGHD1-7, IGHD1OR15-1A, IGHD1OR15-1B, IGHD2-21, IGHD4-11, IGHD4-17, IGHD4-23, IGHD4-4, IGHD4OR15-4A, IGHD4OR15-4B, IGHD5-12, IGHD5-18, IGHD5-24, IGHD5-5, IGHD5OR15-5A, IGHD5OR15-5B, IGHD6-13, IGHD6-19, IGHD6-25, IGHD6-6, IGHD7-27, IGHV1OR16-2, IGHVIII-22-2,
KRT18P53, NMTRS-TGA3-1, RP1-66C13.2, RP11-145M9.2, RP11-157B13.10, RP11-23E10.5, RP11-324E6.8, RP11-395E19.5, RP11-432M8.4, RP11-435I10.6, RP11-467N20.8, RP11-552E4.4, RP6-166C19.17, RP6-166C19.18, RP6-166C19.20, RP6-166C19.23, RPL41P5, TRBD1, TRDD1, TRDD2, TRDD3, TSPY16P, USP9YP22, USP9YP24, WI2-1043J20.1,
AC087651.1, GS1-388B5.8, TSPY21P, RP5-1193P9.2, RP11-483E23.12, RP11-536P16.11, CH17-184J24.5, AC087499.8, CT47A6, CTD-2057D4.2, RP11-507A3.1, TRAPPC2P9, RP13-177J6.1, RP13-177J6.2, RP11-105L10.1, RP1-37N7.7, CYP3A137P, CTD-2579N5.4, ELOCP13, CH17-223I5.7, TSPY18P, TSPY19P, RP11-42I10.3, RP11-485B17.12, KRTAP9-11P,
GU182354.3, AC010154.2, DUX4L12, RP11-790L1.3, RP4-608O15.3, KRTAP5-14P, RP11-1236K1.11, RP1-202I21.3, AP000351.4, RP11-564H18.1, AL135842.1, RP11-492L8.1, SLC25A1P2, PRAMEF28P, RP6-166C19.12, RP6-166C19.13, RP6-166C19.15, RP6-166C19.16, RP6-166C19.19, RP6-166C19.21, KSR1P1, RP11-568A7.1, AC009947.2, RPS27AP14, REXO1L4P,
RP11-932O9.3, RP5-1014O16.9, NPFFR1, ELOCP4, RP11-160K17.1, ELOCP10, ELOCP34, RP11-167H9.1, RP1-232L24.5, ELOCP5, GU182353.5, RP11-726G23.8, RP11-373F14.2, ZNF200, RP5-901A4.5, RP1-138A5.2, RP11-657G5.2, PLA2G12AP2, RP11-1437A8.7, RP11-23E10.7, RP1-107N3.2, GU182355.5, RP11-700E23.3, CTD-2194M22.1, RP11-75A5.1
